# neuromuscular junction development, skeletal muscle fiber

Organism: Danio rerio
Source: Gene Ontology annotations
Aspect: biological process
Evidence codes: IGI genetic interaction; IMP mutant phenotype

A process that is carried out at the cellular level which results in the assembly, arrangement of constituent parts, or disassembly of a neuromuscular junction that targets a skeletal muscle fiber.

Genes annotated directly (2):
- inpp5ka (inositol polyphosphate-5-phosphatase Ka): acts upstream of or within, IMP PMID:28190459
- myo9ab (myosin IXAb): acts upstream of or within, IGI with myo9aa PMID:31394789

Identifier: GO:0098529
Parent terms: is a neuromuscular junction development; part of skeletal muscle fiber development
